Organism: Homo sapiens
Source: Harmonizome dataset DisGeNET Gene-Phenotype Associations
Set type: phenotype
Association: gene-phenotype associations curated from genetic association studies
Measurement: genetic association by data aggregation from genome-wide association and other genetic association studies

Genes (16):
AMH, AR, BRCA1, BRCA2, BRD2, CSTA, CYP17A1, CYP19A1, CYP1B1, CYP2D6, DNPH1, ESR1, ESR2, FLNA, GCLC, UGCG

Gene list: Menopausal Symptom
Link: https://www.disgenet.org/browser/0/1/0/C0236075
